snRNA methylation
Drosophila melanogaster, Gene Ontology annotations

The posttranscriptional addition of methyl groups to specific residues in an snRNA molecule.

Identifier: GO:0106349
Parent terms: is a RNA methylation; is a snRNA modification
Child terms with annotated genes: snRNA 2'-O-methylation (3)
Aspect: biological process
Evidence codes: IDA direct assay; IMP mutant phenotype

Genes annotated directly (2):
- CG1239 (uncharacterized protein): involved in, IMP PMID:38100593
- Mettl4 (Methyltransferase like 4): involved in, IDA PMID:32637152

Further genes annotated to more specific terms (3):
scaRNA:MeU2-C41 scaRNA:MeU4-A65 scaRNA:MeU2-C28
